Human papillomavirus type 26 early protein (gene: E6)
Homo sapiens, Enrichr library Virus-Host PPI P-HIPSTer 2020

Set type: human proteins that interact, or are predicted to interact, with a virus or viral protein
Resource: http://phipster.org/

Genes (16):
- ARHGEF4 (Rho guanine nucleotide exchange factor 4)
- BAG3 (BAG cochaperone 3)
- ESR1 (estrogen receptor 1)
- GRB2 (growth factor receptor bound protein 2)
- SFN (stratifin)
- SRC (SRC proto-oncogene, non-receptor tyrosine kinase)
- STAT1 (signal transducer and activator of transcription 1)
- STAT3 (signal transducer and activator of transcription 3)
- UBC (ubiquitin C)
- UBD (ubiquitin like modifier D)
- YWHAB (tyrosine 3-monooxygenase/tryptophan 5-monooxygenase activation protein beta)
- YWHAE (tyrosine 3-monooxygenase/tryptophan 5-monooxygenase activation protein epsilon)
- YWHAG (tyrosine 3-monooxygenase/tryptophan 5-monooxygenase activation protein gamma)
- YWHAH (tyrosine 3-monooxygenase/tryptophan 5-monooxygenase activation protein eta)
- YWHAQ (tyrosine 3-monooxygenase/tryptophan 5-monooxygenase activation protein theta)
- YWHAZ (tyrosine 3-monooxygenase/tryptophan 5-monooxygenase activation protein zeta)
